Gene list: Wiskott-Aldrich Syndrome
Species: Homo sapiens
Database: Enrichr library DisGeNET
Set type: genes associated with a disease
Resource: https://www.disgenet.org

Genes (67):
- ACTR2 (actin related protein 2)
- ACTR3 (actin related protein 3)
- ADA (adenosine deaminase)
- AICDA (activation induced cytidine deaminase)
- ANGPTL2 (angiopoietin like 2)
- AR (androgen receptor)
- BCAR1 (BCAR1 scaffold protein, Cas family member)
- BTK (Bruton tyrosine kinase)
- C4BPA (complement component 4 binding protein alpha)
- CASP3 (caspase 3)
- CAST (calpastatin)
- CD28 (CD28 molecule)
- CD34 (CD34 molecule)
- CD69 (CD69 molecule)
- CDC42 (cell division cycle 42)
- CIB1 (calcium and integrin binding 1)
- COX8A (cytochrome c oxidase subunit 8A)
- CR2 (complement C3d receptor 2)
- CSF1 (colony stimulating factor 1)
- CSF2 (colony stimulating factor 2)
- CTTN (cortactin)
- CXCL12 (C-X-C motif chemokine ligand 12)
- DNM2 (dynamin 2)
- FAS (Fas cell surface death receptor)
- FBN1 (fibrillin 1)
- FCER2 (Fc epsilon receptor II)
- FOXP3 (forkhead box P3)
- FUT1 (fucosyltransferase 1 (H blood group))
- G6PD (glucose-6-phosphate dehydrogenase)
- HAX1 (HCLS1 associated protein X-1)
- IFNA13 (interferon alpha 13)
- IL2 (interleukin 2)
- IL2RA (interleukin 2 receptor subunit alpha)
- IL2RG (interleukin 2 receptor subunit gamma)
- IL4 (interleukin 4)
- IL6 (interleukin 6)
- INTS8 (integrator complex subunit 8)
- ISG20 (interferon stimulated exonuclease gene 20)
- ITGB3 (integrin subunit beta 3)
- LOC105369247
- NCK1 (NCK adaptor protein 1)
- NELFCD (negative elongation factor complex member C/D)
- NFATC1 (nuclear factor of activated T cells 1)
- NFATC2 (nuclear factor of activated T cells 2)
- NOL3 (nucleolar protein 3)
- OTC (ornithine transcarbamylase)
- PFN1 (profilin 1)
- PRKG1 (protein kinase cGMP-dependent 1)
- PTK2 (protein tyrosine kinase 2)
- RAG1 (recombination activating 1)
- SPN (sialophorin)
- SYP (synaptophysin)
- TBC1D25 (TBC1 domain family member 25)
- TBX21 (T-box transcription factor 21)
- TFE3 (transcription factor binding to IGHM enhancer 3)
- THPO (thrombopoietin)
- TIMP1 (TIMP metallopeptidase inhibitor 1)
- TNFSF13B (TNF superfamily member 13b)
- TRBV20OR9-2 (T cell receptor beta variable 20/OR9-2 (non-functional))
- UBL4A (ubiquitin like 4A)
- VPS35 (VPS35 retromer complex component)
- WAS (WASP actin nucleation promoting factor)
- WASF1 (WASP family member 1)
- WASF3 (WASP family member 3)
- WASL (WASP like actin nucleation promoting factor)
- WIPF1 (WAS/WASL interacting protein family member 1)
- WIPF2 (WAS/WASL interacting protein family member 2)
